18927307-tableS3
Homo sapiens, Harmonizome dataset GeneSigDB Published Gene Signatures

Study: PMID:18927307
Link: http://genesigdb.org/genesigdb/signaturedetail.jsp?signatureId=18927307-tableS3
Set type: PubMedID
Association: gene-PubMedID associations by PubMedID of publication reporting gene signature
Measurement: association by data aggregation

Genes (225):
ABCC1, ABI2, ACTN4, ACTR6, ADGRF5, AFF4, AHI1, ALB, ANKRD28, AP4S1, ARF1, ARHGEF10, ARID2, ARSB, ATP11A, ATP1B3, ATP2A1, B2M, B3GALNT2, BCR, CACHD1, CAMK2G, CAPZA2, CAV2, CCDC152,
CCNC, CCNG2, CDC14B, CDH4, CDK6, CDON, CEP192, CEP290, CEP295, CEP44, CFDP1, CHD1L, COX14, CREBBP, CRX, CTBP2, CTLA4, CTNND1, CUL4A, CXCL12, CYP20A1, CYP2E1, DAP3, DCAF13, DCTN2,
DDHD1, DEDD, DENND1B, DIABLO, DLC1, DLG1, DST, DUSP16, DUSP6, EIF4G2, ENO1, EPHB2, EVI2A, EXOC4, FAM219A, FARSB, FTO, FTX, FUS, GALNT6, GART, GCLM, GGT1, GK, GLMN,
GLRX3, GOLGA4, GPATCH2L, GPHN, GPLD1, GPR75, HOXA9, HYMAI, IFITM1, IGHG1, IMMP2L, IPO8, KAT6A, KHDRBS1, KREMEN1, KRIT1, LRPPRC, LYPLA1, MAGI1, MALAT1, MAP2, MAP4K4, MBNL1, MBNL2, MBP,
MCCC2, MDN1, MID1, MIR17HG, MON2, MTFR1L, MTHFD1L, MTMR1, MYH10, NACA4P, NAV1, NCOA2, NCOR1, NEAT1, NOSTRIN, NR3C1, NRDC, NSD3, NSF, NT5C3A, NUP153, NUP42, NUP58, OTUD4, PAG1,
PAM, PAN3, PAPPA, PAX5, PAX7, PCM1, PEX3, PGAP1, PGF, PITPNB, PKP4, PLAT, POGZ, PPP3CA, PRKCA, PRPF38B, PSMA3, PTK2, PTPA, PTPN2, PTPRG, PTPRR, RAB11FIP3, RAB18, RAD23B,
RAD51B, RAP1A, RAP1B, RARA, RBM5, REEP3, REPS1, RFX3, RIOK2, RPL22, RPS3A, RPS6KA3, RPS6KB1, RTN4, SCAF4, SCD, SCD5, SETD5, SLC26A7, SLC30A1, SLC6A16, SMAD3, SMC1A, SMURF1, SMYD2,
SNORD65, SNRPA1, SP1, SPATS2, SPOPL, SPSB1, SRC, STAM2, STK35, STK4, STT3B, SUMO1, TAF15, TCF7L2, TENT2, TFCP2, TGFBI, THEM4, TIMM17B, TMC5, TMEM123, TMEM131L, TMLHE, TPMT, TRIB1,
TRIM11, TRIM33, TRIM4, TRIM65, TRIM7, TRIO, TTLL3, UBE2E3, UBE2J2, UBE3C, UBE4A, USP3, USP31, VPS16, VTI1A, WASHC4, XRCC5, YAF2, YME1L1, ZBTB24, ZBTB35, ZDHHC21, ZFYVE16, ZMYND11, ZNF207
